Organism: Rattus norvegicus
Source: Rat Genome Database disease ontology annotations
Evidence codes: ISO sequence orthology

Genes annotated directly (1):
- Clrn2 (clarin 2): ISO from OMIM; ISO from ClinVar PMID:25741868

Disease: autosomal recessive nonsyndromic deafness 117
An autosomal recessive nonsyndromic deafness characterized by bilateral moderate-to-profound sensorineural deafness with onset in early childhood that has material basis in homozygous mutation in the CLRN2 gene on chromosome 4p15.
Identifier: DOID:0070671
Synonyms: autosomal recessive deafness 117; CLRN2-RELATED CONDITION; DFNB117; HEARING LOSS, AUTOSOMAL RECESSIVE 117
Parent terms: is a autosomal recessive nonsyndromic deafness
